Organism: Homo sapiens
Source: Harmonizome dataset DISEASES Text-mining Gene-Disease Association Evidence Scores
Set type: disease
Association: gene-disease associations from automated text-mining of biomedical literature
Measurement: association by text-mining

Genes (65):
- ALDH2 (aldehyde dehydrogenase 2 family member)
- TNXB (tenascin XB)
- TNXA (tenascin XA (pseudogene))
- SOAT2 (sterol O-acyltransferase 2)
- PLN (phospholamban)
- RXRA (retinoid X receptor alpha)
- CYP2E1 (cytochrome P450 family 2 subfamily E member 1)
- PPARA (peroxisome proliferator activated receptor alpha)
- CAT (catalase)
- SLC27A1 (solute carrier family 27 member 1)
- SLC25A4 (solute carrier family 25 member 4)
- SMAD3 (SMAD family member 3)
- SIX6 (SIX homeobox 6)
- SOAT1 (sterol O-acyltransferase 1)
- GATA4 (GATA binding protein 4)
- ACE (angiotensin I converting enzyme)
- SMAD7 (SMAD family member 7)
- BAD (BCL2 associated agonist of cell death)
- ACTB (actin beta)
- SOD2 (superoxide dismutase 2)
- ACTG1 (actin gamma 1)
- DNAH8 (dynein axonemal heavy chain 8)
- MYL2 (myosin light chain 2)
- CEL (carboxyl ester lipase)
- G6PD (glucose-6-phosphate dehydrogenase)
- QDPR (quinoid dihydropteridine reductase)
- UBR5 (ubiquitin protein ligase E3 component n-recognin 5)
- GRN (granulin precursor)
- PHGDH (phosphoglycerate dehydrogenase)
- CASP3 (caspase 3)
- HADH (hydroxyacyl-CoA dehydrogenase)
- GSK3B (glycogen synthase kinase 3 beta)
- AKT1 (AKT serine/threonine kinase 1)
- DUOX1 (dual oxidase 1)
- REN (renin)
- SCARB2 (scavenger receptor class B member 2)
- ERN1 (endoplasmic reticulum to nucleus signaling 1)
- DUOX2 (dual oxidase 2)
- NPPA (natriuretic peptide A)
- TYK2 (tyrosine kinase 2)
- TPI1 (triosephosphate isomerase 1)
- CD36 (CD36 molecule (CD36 blood group))
- ADH1B (alcohol dehydrogenase 1B (class I), beta polypeptide)
- EIF2S1 (eukaryotic translation initiation factor 2 subunit alpha)
- GPX5 (glutathione peroxidase 5)
- GPX4 (glutathione peroxidase 4)
- MDH2 (malate dehydrogenase 2)
- PPARG (peroxisome proliferator activated receptor gamma)
- SCARB1 (scavenger receptor class B member 1)
- GPX1 (glutathione peroxidase 1)
- SCD (stearoyl-CoA desaturase)
- MDH1 (malate dehydrogenase 1)
- ADRB1 (adrenoceptor beta 1)
- MSTN (myostatin)
- JUN (Jun proto-oncogene, AP-1 transcription factor subunit)
- IGF1 (insulin like growth factor 1)
- MB (myoglobin)
- HSPA4 (heat shock protein family A (Hsp70) member 4)
- UCP2 (uncoupling protein 2)
- GSTA3 (glutathione S-transferase alpha 3)
- GSTA2 (glutathione S-transferase alpha 2)
- GSTA4 (glutathione S-transferase alpha 4)
- BCL2L1 (BCL2 like 1)
- GSTA1 (glutathione S-transferase alpha 1)
- INSR (insulin receptor)

Gene set: alcoholic cardiomyopathy
